negative regulation of adiponectin secretion (GO:0070164)
Homo sapiens, miEAA, GO Annotations indirect mature

microRNAs (116):
- hsa-miR-4495
- hsa-miR-324-5p
- hsa-miR-744-3p
- hsa-miR-6890-3p
- hsa-miR-302c-3p
- hsa-miR-205-5p
- hsa-miR-122-5p
- hsa-miR-627-3p
- hsa-miR-520a-3p
- hsa-miR-1306-5p
- hsa-miR-149-5p
- hsa-miR-421
- hsa-miR-5696
- hsa-miR-106a-3p
- hsa-miR-204-5p
- hsa-miR-223-5p
- hsa-miR-511-3p
- hsa-miR-130b-3p
- hsa-miR-6512-3p
- hsa-miR-3065-3p
- hsa-miR-6504-3p
- hsa-miR-379-3p
- hsa-miR-124-3p
- hsa-miR-520e-3p
- hsa-miR-194-5p
- hsa-miR-4438
- hsa-miR-6849-3p
- hsa-miR-20b-5p
- hsa-miR-6865-3p
- hsa-miR-4772-3p
- hsa-miR-20a-5p
- hsa-miR-380-3p
- hsa-miR-302b-3p
- hsa-miR-4292
- hsa-miR-3135b
- hsa-miR-4284
- hsa-miR-5011-5p
- hsa-miR-6758-3p
- hsa-miR-615-3p
- hsa-miR-5193
- hsa-miR-4667-3p
- hsa-miR-24-3p
- hsa-miR-6760-3p
- hsa-miR-6720-5p
- hsa-miR-1304-3p
- hsa-miR-6787-3p
- hsa-miR-6807-5p
- hsa-miR-130a-3p
- hsa-miR-6736-3p
- hsa-miR-7107-5p
- hsa-miR-454-3p
- hsa-miR-6805-3p
- hsa-miR-106b-5p
- hsa-miR-877-3p
- hsa-miR-29a-3p
- hsa-miR-4789-5p
- hsa-miR-190a-3p
- hsa-miR-6768-5p
- hsa-miR-640
- hsa-miR-373-3p
- hsa-miR-520c-3p
- hsa-miR-335-5p
- hsa-miR-484
- hsa-miR-21-5p
- hsa-miR-3194-3p
- hsa-miR-26b-5p
- hsa-miR-302e
- hsa-miR-519d-3p
- hsa-miR-302a-3p
- hsa-miR-205-3p
- hsa-miR-4308
- hsa-miR-6791-5p
- hsa-miR-101-3p
- hsa-miR-3942-3p
- hsa-miR-5100
- hsa-miR-526b-3p
- hsa-miR-1245a
- hsa-miR-5580-3p
- hsa-miR-548ah-5p
- hsa-miR-1277-5p
- hsa-miR-4295
- hsa-miR-520b-3p
- hsa-miR-7-5p
- hsa-miR-411-3p
- hsa-miR-302d-3p
- hsa-miR-29b-3p
- hsa-miR-6516-3p
- hsa-miR-8079
- hsa-miR-106a-5p
- hsa-miR-5691
- hsa-miR-17-5p
- hsa-miR-3064-3p
- hsa-miR-372-3p
- hsa-miR-4729
- hsa-miR-520d-3p
- hsa-miR-8485
- hsa-miR-1234-3p
- hsa-miR-6776-3p
- hsa-miR-504-3p
- hsa-miR-301b-3p
- hsa-miR-3652
- hsa-miR-4695-3p
- hsa-miR-410-3p
- hsa-miR-3666
- hsa-miR-301a-3p
- hsa-miR-7113-3p
- hsa-miR-93-5p
- hsa-miR-4796-3p
- hsa-miR-3609
- hsa-miR-887-3p
- hsa-miR-29c-3p
- hsa-miR-324-3p
- hsa-miR-7151-3p
- hsa-miR-4672
- hsa-miR-4430
- hsa-miR-10b-3p
